Organism: Homo sapiens
Source: Harmonizome dataset CTD Gene-Chemical Interactions
Set type: chemical
Association: gene-chemical associations by manual literature curation
Measurement: association by literature curation

Genes (3):
CRHR1 UCN CRHR2

Set: astressin
A 30-membered homodetic cyclic peptide comprising the sequence D-Phe-His-Leu-Leu-Arg-Glu-Val-Leu-Glu-Nle-Ala-Arg-Ala-Glu-Gln-Leu-Ala-Gln-Glu-Ala-His-Lys-Asn-Arg-Lys-Leu-Nle-Glu-Ile-Ile-NH2 cyclised by an amide bridge, formed by condensation of the side-chain carboxy group of the Glu residue at position 19 and the side-chain amino group of the Lys residue at posoition 22. (Chemical Entities of Biological Interest Ontology, CHEBI_76649)
Link: http://ctdbase.org/detail.go?type=chem&acc=C104416
